# junctional epidermolysis bullosa with pyloric atresia

Organism: Mus musculus
Source: Alliance of Genome Resources disease annotations
Evidence codes: IEA electronic annotation; TAS traceable author statement

A junctional epidermolysis bullosa characterized by generalized blistering at birth with congenital atresia of the pylorus and rarely of other portions of the gastrointestinal tract and that has material basis in mutations in the ITGB4 or ITGA6 genes.

Associated genes (2):
- Itga6 (integrin alpha 6): implicated via orthology, IEA based on ITGA6 (Hsa)
- Itgb4 (integrin beta 4): implicated, TAS (Itgb4<tm1Fgg>) PMID:9670011 | implicated via orthology, IEA based on ITGB4 (Hsa)

Identifier: DOID:0060733
Synonyms: aplasia cutis congenita with gastrointestinal atresia; Carmi syndrome; EB-PA; EB-PA-ACC; epidermolysis bullosa junctionalis with pyloric atresia; epidermolysis bullosa with pyloric atresia
Parent terms: is a autosomal recessive disease; is a ectodermal dysplasia; is a junctional epidermolysis bullosa
